TAB3-AS2
Homo sapiens, miEAA, NPInter mature

microRNAs (2):
- hsa-miR-136-3p
- hsa-miR-205-5p
